# Peripheral capillary lymphatic vessels, Lymph node

Organism: Mus musculus
Source: singleCellBase
Tissue: Lymph node

Markers, PMID 32426372 (2):
- Lyve1 (lymphatic vessel endothelial hyaluronan receptor 1)
- Ccl21

Papers: A Single-Cell Transcriptional Roadmap of the Mouse and Human Lymph Node Lymphatic Vasculature
